Organism: Homo sapiens
Source: GenCC gene-disease validity submissions

Genes (1):
- DDRGK1 (DDRGK domain containing 1): strong (autosomal recessive, Labcorp Genetics (formerly Invitae)) PMID:28263186 PMID:35670300; strong (autosomal recessive, PanelApp Australia) PMID:28263186 PMID:35377455; supportive (autosomal recessive, Orphanet) PMID:28263186

Disease: spondyloepimetaphyseal dysplasia, Shohat type
Identifier: MONDO:0011252
